Organism: Homo sapiens
Source: GeneSigDB
Tissue: Dendritic Cells
Study organism: Human
Platform: affy_U133A
Source paper: PMID 18367721, Table11

Genes (35):
ITSN1, GAPDH, YBX3, IDO1, TXNRD1, CISH, SAT1, SOD2, CCDC14, UQCRB, CYTIP, POLG, NFKBIA, SNPH, CXCL8, TPT1, RPL30, SINHCAF, ACTB, ADK, IL10RA, RPL37A, PFKFB3, CALM1, ARHGEF2,
CST3, FZD7, PRKAR2A, DUSP1, KRAS, VOPP1, ID2, RIOK3, SLC25A6, IER3

Signature: DendriticCells_Emmons08_37genes
TABLE 1. Genes in the ARED database; TTP has been shown to bind AU-rich elements (ARE) located in the 39-UTR of unstable mRNAs so the ARE Database version 2 (ARED2) (Bakheet et al. 2003) was searched to determine which of the 393 identified genes contain an ARE. Surprisingly  only 37 of the 393 genes identified as putative TTP ligands were present in the ARED2 database
